Organism: Mus musculus
Source: Gene Ontology annotations
Aspect: biological process
Evidence codes: IBA biological aspect of ancestor; IDA direct assay; IEA electronic annotation; IMP mutant phenotype; IPI physical interaction; ISO sequence orthology; ISS sequence or structural similarity

Genes annotated directly (13):
- Cd2 (CD2 antigen): involved in, IBA; IEA; ISO
- Cd244a (CD244 molecule A): involved in, ISO
- Cd48 (CD48 antigen): acts upstream of or within, ISO | involved in, IBA; ISO
- Fyn (Fyn proto-oncogene, Src family tyrosine kinase): acts upstream of or within, ISO | involved in, IEA; ISO
- Ifna11 (interferon alpha 11): involved in, IDA PMID:22912583
- Il12b (interleukin 12b): involved in, ISS; IEA; ISO
- Il18 (interleukin 18): acts upstream of or within, IDA PMID:10227969
- Il18r1 (interleukin 18 receptor 1): acts upstream of or within, IMP PMID:10227969
- Klrb1c: acts upstream of or within, IDA PMID:19535641
- Klre1: acts upstream of or within, IDA PMID:14707119
- Klrk1: acts upstream of or within, IMP PMID:12645935; IPI with H60b PMID:18209064; IPI with H60c PMID:18209064; IPI with UniProtKB:Q3TM01 PMID:18209064 | involved in, IEA
- Nfkbiz (nuclear factor of kappa light polypeptide gene enhancer in B cells inhibitor, zeta): involved in, IMP PMID:20876105
- Sh2d1a (SH2 domain containing 1A): acts upstream of or within, ISO | involved in, IEA; ISO

Genes annotated directly: involved in, IEA; ISO (4):
Prdx1, Vav1, Rasgrp1, Bag6

Further genes annotated to more specific terms (52):
- Stx11 (syntaxin 11)
- Rab27a (RAB27A, member RAS oncogene family)
- Flt3l (FMS-like tyrosine kinase 3 ligand)
- Gm13275 (predicted gene 13275)
- Vamp7 (vesicle-associated membrane protein 7)
- Id2 (inhibitor of DNA binding 2)
- Stat5b (signal transducer and activator of transcription 5B)
- Ifnab (interferon alpha B)
- Ifna1 (interferon alpha 1)
- Stat5a (signal transducer and activator of transcription 5A)
- Fcgr4 (Fc receptor, IgG, low affinity IV)
- Elf4 (E74 like ETS transcription factor 4)
- Coro1a (coronin, actin binding protein 1A)
- Ifnk (interferon kappa)
- Ifnb1 (interferon beta 1, fibroblast)
- Ikzf1 (IKAROS family zinc finger 1)
- Axl (AXL receptor tyrosine kinase)
- Nkg7
- Ifna4 (interferon alpha 4)
- Mertk (MER proto-oncogene tyrosine kinase)
- Ptprc (protein tyrosine phosphatase receptor type C)
- Ifna2 (interferon alpha 2)
- Gm13283 (predicted gene 13283)
- Tox (thymocyte selection-associated high mobility group box)
- Ifna7 (interferon alpha 7)
- Hectd1 (HECT domain E3 ubiquitin protein ligase 1)
- Il11ra1 (interleukin 11 receptor subunit alpha 1)
- Ifna6 (interferon alpha 6)
- Unc13d (unc-13 homolog D)
- Emp2 (epithelial membrane protein 2)
- Zfp683 (zinc finger protein 683)
- Rabl3 (RAB, member RAS oncogene family-like 3)
- Ifna13 (interferon alpha 13)
- Ifna14 (interferon alpha 14)
- Nfil3 (nuclear factor, interleukin 3, regulated)
- Tcf3 (transcription factor 3)
- Kctd9 (potassium channel tetramerisation domain containing 9)
- Sp3 (trans-acting transcription factor 3)
- Ifna9 (interferon alpha 9)
- Ifna12 (interferon alpha 12)
- Ifna5 (interferon alpha 5)
- Tusc2 (tumor suppressor 2, mitochondrial calcium regulator)
- Slamf6 (SLAM family member 6)
- Ifna16 (interferon alpha 16)
- Pbx1 (pre B cell leukemia homeobox 1)
- Tyro3 (TYRO3 protein tyrosine kinase 3)
- Gm13276 (predicted gene 13276)
- Slamf1 (signaling lymphocytic activation molecule family member 1)
- Ifne (interferon epsilon)
- Kat7 (K(lysine) acetyltransferase 7)
- Ifna15 (interferon alpha 15)
- Gm13271 (predicted gene 13271)

GO term: natural killer cell activation
The change in morphology and behavior of a natural killer cell in response to a cytokine, chemokine, cellular ligand, or soluble factor.
Identifier: GO:0030101
Synonyms: NK cell activation
Parent terms: is a lymphocyte activation
Child terms with annotated genes: natural killer cell differentiation (23); natural killer cell proliferation (5); natural killer cell activation involved in immune response (31)
